# 17069663-Table2

Organism: Homo sapiens
Source: Harmonizome dataset GeneSigDB Published Gene Signatures
Set type: PubMedID
Association: gene-PubMedID associations by PubMedID of publication reporting gene signature
Measurement: association by data aggregation

Genes (26):
ACTN1, HSPA1L, FBXL15, IQGAP1, MAP7, GABRD, MFAP2, DRAP1, PIAS4, ARF1, NFIC, DAPK3, KCTD5, COL1A1, EIF4G1, SYT5, MMP11, DHX34, PTMS, GNB2, PSAP, PRPF31, TGFB2, APC2, ADM,
LMCD1

Study: PMID:17069663
Link: http://genesigdb.org/genesigdb/signaturedetail.jsp?signatureId=17069663-Table2
